LINC00671 (Homo sapiens): relations recorded in curated interaction databases

LINC00671 interacts with ADAMTSL4 (BioGRID) [PMID 25416956]; KRTAP12-2 (BioGRID) [PMID 25416956].